# TG(20:3n6/15:0/18:4(6Z,9Z,12Z,15Z))

Organism: Homo sapiens
Source: Harmonizome dataset HMDB Metabolites of Enzymes
Set type: metabolite
Association: protein-metabolite associations by manual literature curation
Measurement: association by literature curation

Genes (34):
APOA1, APOA4, APOA5, APOB, APOC3, APOE, CD36, CEL, CES1, CETP, CPT1A, CPT1B, CPT2, DGAT1, DGAT2, LIPA, LIPC, LIPE, LIPF, LIPG, LPL, MGLL, MOGAT1, MOGAT2, MOGAT3,
MTTP, P4HB, PLB1, PNLIP, PNLIPRP1, PNLIPRP2, PNPLA3, PNPLA4, SLC27A1

Link: http://www.hmdb.ca/metabolites/HMDB53671
